Ragulator complex (LAMTOR)
Homo sapiens, HGNC gene groups

References: PMID:29547888, PMID:22980980.

Identifier: HGNC group 1040

Members (5):
LAMTOR5, LAMTOR4, LAMTOR1, LAMTOR2, LAMTOR3
